Organism: Homo sapiens
Source: Harmonizome dataset WikiPathways Pathways 2014
Set type: pathway

Genes (43):
- GSK3B (glycogen synthase kinase 3 beta)
- JAK2 (Janus kinase 2)
- STAT3 (signal transducer and activator of transcription 3)
- PIK3R1 (phosphoinositide-3-kinase regulatory subunit 1)
- MAP2K1 (mitogen-activated protein kinase kinase 1)
- PRKCD (protein kinase C delta)
- NLK (nemo like kinase)
- A2M (alpha-2-macroglobulin)
- SOCS3 (suppressor of cytokine signaling 3)
- BCL2L1 (BCL2 like 1)
- MAPK3 (mitogen-activated protein kinase 3)
- SOS1 (SOS Ras/Rac guanine nucleotide exchange factor 1)
- PTPN11 (protein tyrosine phosphatase non-receptor type 11)
- MAP2K4 (mitogen-activated protein kinase kinase 4)
- TIMP1 (TIMP metallopeptidase inhibitor 1)
- JAK1 (Janus kinase 1)
- IL6 (interleukin 6)
- VIP (vasoactive intestinal peptide)
- JUNB (JunB proto-oncogene, AP-1 transcription factor subunit)
- PIK3R2 (phosphoinositide-3-kinase regulatory subunit 2)
- VAV1 (vav guanine nucleotide exchange factor 1)
- GRB2 (growth factor receptor bound protein 2)
- RAC1 (Rac family small GTPase 1)
- GAB1 (GRB2 associated binding protein 1)
- HDAC1 (histone deacetylase 1)
- NCOA1 (nuclear receptor coactivator 1)
- IL6R (interleukin 6 receptor)
- SHC1 (SHC adaptor protein 1)
- IL6ST (interleukin 6 cytokine family signal transducer)
- TYK2 (tyrosine kinase 2)
- PRDM1 (PR/SET domain 1)
- CRP (C-reactive protein)
- MAPK1 (mitogen-activated protein kinase 1)
- HCK (HCK proto-oncogene, Src family tyrosine kinase)
- AKT1 (AKT serine/threonine kinase 1)
- MAP2K2 (mitogen-activated protein kinase kinase 2)
- AGT (angiotensinogen)
- BAD (BCL2 associated agonist of cell death)
- STAT1 (signal transducer and activator of transcription 1)
- NR2F6 (nuclear receptor subfamily 2 group F member 6)
- CREBBP (CREB binding lysine acetyltransferase)
- RPS6KB1 (ribosomal protein S6 kinase B1)
- IRF1 (interferon regulatory factor 1)

Set: IL-6 signaling pathway(Homo sapiens)
Link: http://www.wikipathways.org/instance/WP364_r83783
